# NONHSAG015108

Organism: Homo sapiens
Source: miEAA, NPInter mature

microRNAs (6):
hsa-miR-3167 hsa-miR-6893-3p hsa-miR-182-3p hsa-miR-139-3p hsa-miR-370-3p hsa-miR-876-5p
